Organism: Homo sapiens
Source: Rat Genome Database disease ontology annotations
Evidence codes: EXP inferred from experiment

Genes annotated directly (4):
- EN2 (engrailed homeobox 2): EXP from CTD PMID:29953887
- FAS (Fas cell surface death receptor): EXP from CTD PMID:22536412
- GCG (glucagon): EXP from CTD PMID:21824258
- OXT (oxytocin/neurophysin I prepropeptide): EXP from CTD PMID:7080326

Further genes annotated to more specific terms (2):
- TAS2R38
- PDGFB (platelet derived growth factor subunit B)

Disease: Taste Disorders
Conditions characterized by an alteration in gustatory function or perception. Taste disorders are frequently associated with OLFACTION DISORDERS. Additional potential etiologies include METABOLIC DISEASES; DRUG TOXICITY; and taste pathway disorders (e.g., TASTE BUD diseases; FACIAL NERVE DISEASES; GLOSSOPHARYNGEAL NERVE DISEASES; and BRAIN STEM diseases).
Identifier: DOID:9001661
Synonyms: Metallic Taste; Metallic Tastes; Primary Taste Disorder; Primary Taste Disorders; Secondary Taste Disorder; Secondary Taste Disorders
Parent terms: is a sensory system disease
Child terms with annotated genes: Thiourea Tasting (1); Ageusia (1)
